Transcription factor: SALL1 (spalt like transcription factor 1)
Species: Homo sapiens
Database: ChEA3, GTEx co-expression library
Content: the 300 genes whose expression follows the factor's most closely across GTEx samples

Co-expressed genes (300):
PLEKHH1, RCBTB1, TPMT, WDR72, LRP2, DRC11, KATNAL2, RNF170, LIPG, LINC01571, PAX8, PDE8B, LCN12, PRTG, MT1F, TG, HIRA, C16orf46, SNX22, FOXE1, WWOX, IVD, TDRP, GAL3ST3, IYD,
ATP8A1, ZNF114, RHPN1, OGDHL, ZNF804B, SLC5A8, TSHR, SLC26A4, DIO1, RGL3, RMST, TF, ZC3H7B, INPP5J, SLC48A1, GRID1, SLC6A12, PXK, HSD17B4, MPPED2, EPOR, HHEX, SLC44A1, TRIM2, TMEM205,
CRYGN, KCNJ16, SLC26A7, ADGRA3, NKX2-1, RAB11B, CMTM4, NKX2-1-AS1, ZNF664, FMNL2, ZNF680, SLC35A5, BDNF-AS, LINC01508, RTN4RL2, GOLGA8M, COL23A1, DNAAF4, SEC62, GCSH, MIR3907, SLC12A8, JUN-DT, KLHL14, LINC00609,
RUFY3, MARCKSL1, TPO, CNDP2, LINC02036, MTCH1, SEPTIN8, GRK1, TCTA, SLAIN1, BMP7, ZBED2, CRYL1, ABHD12, TXNL1, LNCNEF, GPR37, SEPHS1, PALS1, UNC5C, SDSL, MGAT4C, LINC01315, FGFR2, PLEKHB1,
HACD3, AIG1, HOOK3, KCNC3, CNDP1, MOG, LINC00896, NSUN6, PDE6B, DTNB, FMR1, SLC25A29, NEBL-AS1, IFT80, FAAH, SNX1, TMEM144, C2orf72, ERMN, TMT1A, KLHL32, ABAT, PCED1A, WDR59, CPB2-AS1,
PKP4, CCDC13-AS1, KCNJ10, RTKN, ATP13A4, LHPP, FAHD2A, PROX1, ENO4, APLP1, CLDND1, BMP8A, ST3GAL5, FAM167A, MAG, PATZ1, CNTN2, KIF6, RAP1GAP, NIPA1, ALOX12P2, PNKD, GPR62, SALL4, GRAMD2B,
GNA14, PRR18, GJB1, FEZ1, TRIM41, SLC39A10, PEBP1, SORD, ELOVL2, RFFL, SHTN1, SDC2, MESD, CANX, IQCK, PLP1, C16orf89, SPRED1, MAP7, TMEM151A, MOBP, CNTNAP4, FRMPD3, PAQR6, UGT8,
MSANTD2, RIDA, HPN-AS1, C18orf32, QDPR, NKX6-2, NKX2-2, DSCAML1, LPGAT1, HSBP1, POU3F3, ANKRD13C-DT, ZNF497, ANLN, MVB12B, NKAIN2, HAPLN2, HSD17B14, EPB41L5, SLC16A11, THNSL1, LRP1B, SNX5, LINC01586, PCSK6,
MBP, DPYSL5, AGRN, TTYH2, SPOCK3, ARAP2, ENTREP1, BCAS1, CRABP1, CNP, FKBP2, RASSF4, LINC01630, LRRC75B, BHLHE41, DGKI, IFT140, LINC00336, ATG4C, PBX4, ASPDH, DEFB131A, AGT, LGI3, ACBD5,
PEX5L, AHI1-DT, MTURN, CASC2, AGPAT4, PPP2CB, TMBIM6, TMTC4, CARNS1, LINC01102, GPM6B, LINC03122, MED29, ZNF486, RAB17, PRDX1, SLC1A1, CCDC148, PLA2G6, ADGRG1, ELMO1, MIR1915HG, C12orf76, FGFRL1, AIF1L,
HGD, SPRING1, ALDH6A1, SYNJ2, ABCA2, PRRG1, LRAT, APP, PAQR8, HSP90B1, TMEM235, LINC01445, SLC5A11, PKHD1L1, CBR4, FAM171A1, GPRC5B, C10orf90, CTSB, DNAJC22, SPHK2, TCERG1L, ABCG2, MST1, LRRC8D,
GFAP, VEGFA, SFTA3, RAB36, PRKX, SAMD12, TRAM1L1, ENOPH1, MEGF10, SHISA2, PLXNB1, GGT2P, S100A13, SLCO1A2, WWC1, TMEFF1, ATAT1, BLVRA, SRP14-DT, AADAT, LINC01877, PIP4K2A, LPCAT2, SLC25A42, SKIDA1
